Disease: Tooth Loss
Species: Rattus norvegicus
Database: Rat Genome Database disease ontology annotations
Description: The failure to retain teeth as a result of disease or injury.
Identifier: DOID:9003228
Parent terms: is a tooth disease; is a periodontal disease
Evidence codes: ISO sequence orthology

Genes annotated directly (1):
- Fermt1 (FERM domain containing kindlin 1): ISO from ClinVar PMID:14962093
